Organism: Caenorhabditis elegans
Source: Alliance of Genome Resources curated wild-type expression

Genes expressed here (2):
- mir-240 (ncRNA): (Nematoda Life Stage, in situ reporter) PMID:23141108
- mir-786 (ncRNA): (Nematoda Life Stage, in situ reporter) PMID:23141108

Structure: int9L post-embryonic
Post-embryonic, binucleated int9L.
Identifier: WBbt:0008237
Parent terms: is a intestinal cell; is a syncytium
